GO term: regulation of locomotion
Species: Danio rerio
Database: Gene Ontology annotations
Description: Any process that modulates the frequency, rate or extent of locomotion of a cell or organism.
Identifier: GO:0040012
Parent terms: is a regulation of biological process
Regulates: regulates locomotion
Child terms with annotated genes: negative regulation of locomotion (29); positive regulation of locomotion (84); regulation of chemotaxis (29); regulation of cell motility (170)
Aspect: biological process
Evidence codes: IEA electronic annotation; IMP mutant phenotype

Genes annotated directly (2):
- selenon (selenoprotein N): acts upstream of or within, IMP PMID:40087793
- chrm4a (cholinergic receptor, muscarinic 4a): involved in, IEA

Further genes annotated to more specific terms (187):
znf703, fgf17, pdgfaa, npas4l, sema7a, plvapb, mdga2a, ptpn6, elp5, mycbp2, inpp5d, gata3, sema4ab, spast, thy1, fgf1a, reep1, lama5, vax1, nsmfa, cfap20, lta, arhgef39, pdgfc, si:rp71-17i16.5,
sema5a, gnb1a, fgf8a, lmln, sst1.2, pdgfbb, miip, flt4, stk39, syk, sema3c, vegfaa, ptk2ba, nkd1, reck, tmsb, tmem201, spns2, lrch1, sema3b, rap2aa, stk24b, llgl2, myd88, sema4gb,
ccdc125, robo4, s1pr1, sema4f, zbtb16b, kdr, fgf8b, popdc1, kita, abl1, srgap3, zgc:153759, amot, fgf3, hmox1a, il6r, ppp2r3a, cngk, tacr2, sema4e, ccl33.3, tnfrsf19, amotl2a, sack1ha, mfrp,
csf1ra, adam8b, plxna4, mylka, tlr2, lama2, anos1a, fignl2, slka, s1pr2, slkb, ccdc25, srgap1a, si:ch211-167j9.5, sox2, sema4d, plxna1a, amotl2b, ttll6, arpin, cxcr3.1, asap1b, amotl1, nexmifa, shtn1,
tdgf1, sema3d, si:dkey-92i15.4, rap2ab, srp54, lama3, atoh7, fgf16, smad5, phf8, efnb2a, ripor2, inppl1a, ccn1l2, dnd1, ccn1, churc1, si:ch211-215c18.3, srgap2, tek, prcp, plxnb3, srpx2, kdrl, gle1,
dpysl2b, il16, f3b, ccl25b, abl2, zmp:0000000936, si:ch211-241e1.3, sema5ba, cnn2, nsmfb, peak1, fgf19, col15a1b, sema4aa, plxnc1, sema6d, lef1, plxna3, anos1b, akt3b, foxj1a, ltb4r2a, prox1a, nrp1a, bcl6aa,
meak7, lbx2, ap1ar, c3a.1, pdgfrb, pik3cg, rbpms2a, s1pr3b, si:dkey-49n23.1, csf1rb, mt2, sema3ab, sema3aa, dock8, sst6.2, ccl39.2, cftr, si:ch211-113g11.6, plxnb1a, f2rl1.1, vax2, cfap206, egfl6, asap1a, gpr183a,
kitb, zbtb16a, sema3e, arhgap4b, plxna2, dscamb, sack1hb, apela, hace1, kif26ab, elp6, klf6a
